microRNA set: IFNB1
Species: Homo sapiens
Database: miEAA, miRTarBase mature

microRNAs (13):
- hsa-let-7b-5p
- hsa-miR-513a-3p
- hsa-miR-34a-5p
- hsa-miR-607
- hsa-miR-6080
- hsa-miR-145-5p
- hsa-miR-548c-3p
- hsa-miR-26a-5p
- hsa-miR-513c-3p
- hsa-miR-3606-3p
- hsa-miR-4698
- hsa-miR-4282
- hsa-miR-8063
